Organism: Mus musculus
Source: Alliance of Genome Resources curated wild-type expression
Aspect: anatomical structure

Genes expressed here (46):
- Abcg1 (ATP binding cassette subfamily G member 1): (TS15, RNA in situ) PMID:12466855
- Acta2 (actin alpha 2, smooth muscle, aorta): (TS15, immunohistochemistry) PMID:15459110; (TS17, immunohistochemistry) PMID:15459110
- Adam8 (a disintegrin and metallopeptidase domain 8): (TS22, RNA in situ) PMID:15580619
- Adamts1 (ADAM metallopeptidase with thrombospondin type 1 motif 1): (TS22, RNA in situ) PMID:12049787
- Anxa5 (annexin A5): (TS20, RNA in situ) PMID:11731255
- Aplnr (apelin receptor): (TS14, RNA in situ) PMID:10473142; (TS12, RNA in situ) PMID:10473142; 1 more
- Bmpr1b (bone morphogenetic protein receptor, type 1B): (TS20, RNA in situ) PMID:7750489
- Clic6 (chloride intracellular channel 6): (TS15, RNA in situ) PMID:12466855
- Col1a1 (collagen, type I, alpha 1): (TS26, immunohistochemistry) PMID:17029294
- Col1a2 (collagen, type I, alpha 2): (TS26, immunohistochemistry) PMID:17029294
- Cxcr2 (C-X-C motif chemokine receptor 2): (TS21, immunohistochemistry) PMID:11444905
- Dll1 (delta like canonical Notch ligand 1): (TS23, knock-in reporter) PMID:10473134
- Erg (ETS transcription factor): (TS15, RNA in situ) PMID:12466855
- Ets2 (Ets proto-oncogene 2, transcription factor): (TS15, RNA in situ) PMID:12466855
- Fhl1 (four and a half LIM domains 1): (TS22, RNA in situ) PMID:10906474
- Flt4 (FMS-like tyrosine kinase 4): (TS18, immunohistochemistry) PMID:28179432; (TS19, RNA in situ) PMID:7724599
- Fn1 (fibronectin 1): (TS17, immunohistochemistry) PMID:8937746
- Foxo1 (forkhead box O1): (TS13, knock-in reporter) PMID:21397048; (TS14, knock-in reporter) PMID:21397048
- Gata4 (GATA binding protein 4): (TS13, RNA in situ) PMID:8045339
- Gja5 (gap junction protein, alpha 5): (TS19, RNA in situ) PMID:16709898; (TS21, RNA in situ) PMID:16709898; 1 more
- Gnas (GNAS complex locus): (TS23, RNA in situ) PMID:11118888
- Hcn4 (hyperpolarization-activated, cyclic nucleotide-gated K+ 4): (TS20, RNA in situ) PMID:14643687; (TS20, immunohistochemistry) PMID:19097191; 1 more
- Itga6 (integrin alpha 6): (TS21, immunohistochemistry) PMID:9019241
- Itga7 (integrin alpha 7): (TS15, RNA in situ) PMID:9019241; (TS19, RNA in situ) PMID:9019241
- Itgb1 (integrin beta 1 (fibronectin receptor beta)): (TS21, immunohistochemistry) PMID:9019241
- Kdr (kinase insert domain protein receptor): (TS12, RNA in situ) PMID:10473142; (TS14, RNA in situ) PMID:10473142; 1 more
- Lyve1 (lymphatic vessel endothelial hyaluronan receptor 1): (TS19, immunohistochemistry) PMID:16502417; (TS19, immunohistochemistry) PMID:18816838; 2 more
- Myl7 (myosin, light polypeptide 7, regulatory): (TS20, immunohistochemistry) PMID:19097191
- Nfatc1 (nuclear factor of activated T cells, cytoplasmic, calcineurin dependent 1): (TS20, immunohistochemistry) PMID:19233265
- Nkx2-5 (NK2 homeobox 5): (TS20, immunohistochemistry) PMID:19097191
- Npr3 (natriuretic peptide receptor 3): (TS17, RNA in situ) PMID:15196958
- Nrp1 (neuropilin 1): (TS20, RNA in situ) PMID:11688557
- Nrp2 (neuropilin 2): (TS17, immunohistochemistry) PMID:18570254
- Pdgfra (platelet derived growth factor receptor, alpha polypeptide): (TS22, RNA in situ) PMID:7502236
- Pecam1 (platelet/endothelial cell adhesion molecule 1): (TS13, immunohistochemistry) PMID:11798067; (TS26, immunohistochemistry) PMID:28179432; 2 more
- Ppp1r13b (protein phosphatase 1, regulatory subunit 13B): (TS22, knock-in reporter) PMID:18304521
- Prkd3 (protein kinase D3): (TS22, RNA in situ) PMID:16377259
- Ptprm (protein tyrosine phosphatase receptor type M): (TS20, knock-in reporter) PMID:12895029
- Samsn1 (SAM domain, SH3 domain and nuclear localization signals, 1): (TS15, RNA in situ) PMID:12466855
- Smad2 (SMAD family member 2): (TS15, immunohistochemistry) PMID:12799085; (TS17, immunohistochemistry) PMID:12799085; 2 more
- Tagln2 (transgelin 2): (TS26, RNA in situ) PMID:12049783; (TS26, immunohistochemistry) PMID:12049783
- Tgfb1 (transforming growth factor, beta 1): (TS18, RNA in situ) PMID:1696875; (TS15, RNA in situ) PMID:12815630; 1 more
- Vegfa (vascular endothelial growth factor A): (TS15, immunohistochemistry) PMID:15459110
- Vegfb (vascular endothelial growth factor B): (TS22, RNA in situ) PMID:10340753; (TS20, immunohistochemistry) PMID:10340753; 2 more
- Vsnl1 (visinin-like 1): (TS21, RNA in situ) PMID:22138150; (TS21, immunohistochemistry) PMID:22138150; 2 more
- Vwf (Von Willebrand factor): (TS16, immunohistochemistry) PMID:1936575

Further genes annotated to more specific terms (156):
6720475J19Rik, Abcc6, Abhd2, Ace2, Actc1, Acvrl1, Adamts9, Adgrf5, Adgrg6, Adipor1, Aff1, Aldh1a2, Angpt2, Anxa3, Arid3b, Atp1a1, Atp1b1, Atp2a2, Bsg, Bst1, Ccbe1, Ccm2, Ccm2l, Ccn2, Cd200,
Cd248, Cd2ap, Cd34, Cdh5, Cenpu, Cep164, Cited4, Cldn6, Col6a1, Cpm, Cracd, Crip2, Cryab, Csrp1, Csrp2, Csrp3, Cxcl12, Cyp26b1, Dach1, Dcn, Dip2a, Dnmt3b, Ecscr, Edn1, Efna1,
Efnb2, Egfl7, Eln, Emcn, Eng, Epas1, Epha4, Ephb1, Ephb4, Ets1, Fbn1, Flna, Foxc1, Foxc2, Fras1, Fxn, Fzd2, Gata2, Gata6, Glmn, Gpx3, Hand2, Hspg2, Icam1, Igf1,
Igf1r, Igf2, Igf2r, Igfbp2, Igfbp3, Il3, Ippk, Isl1, Jag1, Kcne1, Kcnh2, Kcnj8, Krit1, Lrfn4, Mfge8, Mgp, Mir154, Mmp17, Mycn, Myh11, Myh6, Myl1, Myl4, Myocd, Myzap,
Notch1, Notch4, Nr2f2, Nrarp, Ntrk3, Ociad1, Osmr, Osr1, Pald1, Pcsk5, Pdcd10, Pdgfc, Pdlim7, Pdpn, Pgf, Pitx2, Plpp1, Plpp3, Popdc2, Procr, Prox1, Prrx1, Ptprb, Ptprc, Rasip1,
Rassf9, Rdh5, S100a4, S1pr3, Sco1, Scube2, Sh3bgr, Shox2, Skil, Smad1, Smad5, Smad9, Sox17, Spry4, Srf, Synj2bp, Synpo2l, Tagln, Tbx18, Tbx5, Tek, Tgfb1i1, Thbd, Tie1, Timp1,
Timp2, Timp3, Tll1, Tmod1, Ttn, Vegfd

Structure: venous system
Identifier: EMAPA:16240
Parent terms: part of vascular system
Child terms with annotated genes: umbilical vein embryonic part (4); vitelline vein embryonic part (2); ductus venosus (5); brain venous system (4); venous system endothelium (9); venule (4); venous blood vessel (176); hepatic venous plexus (1); venous plexus (2); venous system smooth muscle (2)
